Gene list: DLST
Species: Homo sapiens
Database: Harmonizome dataset Pathway Commons Protein-Protein Interactions
Description: dihydrolipoamide S-succinyltransferase (E2 component of 2-oxo-glutarate complex). This gene encodes a mitochondrial protein that belongs to the 2-oxoacid dehydrogenase family. This protein is one of the three components (the E2 component) of the 2-oxoglutarate dehydrogenase complex that catalyzes the overall conversion of 2-oxoglutarate to succinyl-CoA and CO(2). Alternatively spliced transcript variants have been found for this gene. [provided by RefSeq, Oct 2011] (NCBI Entrez Gene Database, 1743)
Link: http://www.ncbi.nlm.nih.gov/gene/1743
Set type: interacting protein
Association: protein-protein associations from low-throughput or high-throughput protein-protein interaction data
Measurement: association by data aggregation

Genes (1122):
A2M, AAK1, AAMP, AARS1, ABCD1, ABCD3, ABLIM1, ABLIM3, ACACA, ACAT1, ACLY, ACOT8, ACOX1, ACTA2, ACTB, ACTBL2, ACTC1, ACTG1, ACTG2, ACTL6A, ACTN1, ACTN2, ACTN3, ACTN4, ACTR2,
ACTR3, ADAR, ADCY5, ADK, AFG3L2, AGL, AGO1, AGO2, AGPAT5, AGRN, AHCY, AHNAK, AHSA1, AIMP1, AIMP2, ALAD, ALB, ALDH18A1, ALDH1L2, ALDH2, ALDH3A2, ALPP, ALYREF, ANK2, ANKFY1,
ANP32A, ANXA1, ANXA2, ANXA6, AP1B1, AP2A1, AP2B1, AP2M1, AP2S1, AP3B1, APEH, APOB, APOD, ARFGEF2, ARG1, ARHGAP4, ARHGEF2, ARHGEF7, ARIH2, ARL8B, ARPC1A, ARPC2, ARPC3, ARPC4, ARPC5,
ASAH1, ATAD1, ATAD3A, ATAD3C, ATG16L1, ATG3, ATG4B, ATG7, ATL3, ATP1A1, ATP1A2, ATP1A3, ATP1A4, ATP2A1, ATP2A2, ATP2A3, ATP2B1, ATP2B2, ATP2B3, ATP2B4, ATP4A, ATP5F1A, ATP5F1B, ATP6V0D1, ATP6V1A,
ATP6V1B2, ATP6V1G2, ATP6V1H, ATXN10, AURKA, AURKB, AZGP1, AZI2, AZU1, BABAM2, BAG6, BCAP31, BCL2L2-PABPN1, BCLAF1, BMP2K, BUB3, BZW2, C18orf32, C1QBP, CAD, CALCOCO2, CALR, CAMK1D, CAMK2D, CAMK2G,
CAMKK2, CAND1, CANX, CAP1, CAPN2, CAPN6, CAPRIN1, CAPZA1, CAPZB, CARD9, CARM1, CARS1, CAT, CAVIN1, CBLB, CBR1, CCDC86, CCM2L, CCNT1, CCT2, CCT3, CCT4, CCT5, CCT6A, CCT7,
CCT8, CD59, CDC37, CDC5L, CDK3, CDSN, CFL1, CFL2, CHI3L1, CHLSN, CHMP2A, CHTOP, CIRBP, CKAP4, CKB, CKMT1A, CLGN, CLTC, CLTCL1, CNOT10, CNOT11, CNOT3, COL8A1, COLGALT1, COPA,
COPB1, COPB2, COPE, COPG1, COPG2, CORO1B, CORO1C, CORO7, CPSF6, CPT1A, CSDE1, CSE1L, CSNK2A1, CSTA, CSTF3, CTPS1, CTPS2, CTSA, CTSG, CTTN, CUL3, CUL4A, CUL4B, CYFIP1, CYFIP2,
CYP11A1, CYP19A1, CYRIA, CYRIB, DAP3, DAPK3, DARS1, DAZAP1, DBN1, DCD, DCTN2, DDB1, DDOST, DDR1, DDX1, DDX17, DDX20, DDX21, DDX24, DDX28, DDX39B, DDX3X, DDX3Y, DDX5, DDX6,
DGAT2L7P, DHCR24, DHCR7, DHX15, DHX30, DHX36, DHX9, DLAT, DLD, DLG5, DNAJA1, DNAJA2, DNAJC10, DNAJC13, DNAJC9, DNM1, DNM1L, DNM2, DNM3, DOCK7, DOCK8, DOK1, DOK7, DPF2, DPYSL2,
DSC1, DSG1, DSG4, DSP, DST, DUT, DYNC1H1, DYNC1I2, DYNC1LI1, DYNC1LI2, DYNLL1, DYRK2, EBNA1BP2, ECPAS, EEA1, EEF1A1, EEF1A2, EEF1B2, EEF1D, EEF1G, EEF2, EFTUD2, EGFR, EIF2AK2, EIF3A,
EIF3B, EIF3C, EIF3D, EIF3E, EIF3F, EIF3G, EIF3H, EIF3I, EIF3L, EIF4A1, EIF4A2, EIF4A3, EIF4G1, EIF4G3, ELAVL1, ELMO2, ENO1, ENO2, EPPK1, EPRS1, ERGIC3, ERLIN1, ERLIN2, ESYT1, ESYT2,
EWSR1, EXOC5, EXOSC10, EXOSC3, EZR, FAF2, FAM120A, FAR1, FASN, FAU, FBXO22, FDFT1, FER, FGFBP1, FKBP8, FLG2, FLII, FLNA, FLNB, FOXK1, FOXK2, FSCN1, FTO, FTSJ3, FUS,
G3BP1, G3BP2, GABARAP, GABARAPL2, GAK, GALK1, GANAB, GAPDH, GARS1, GART, GBA1, GCN1, GEMIN4, GEMIN5, GFAP, GFPT1, GFPT2, GLB1, GM2A, GMFB, GMPS, GNA12, GNA13, GNAI2, GNAI3,
GNAL, GNAO1, GNAS, GNAT3, GNL3, GOLGA2, GOLGB1, GPC6, GPI, GPRC5A, GRB2, GRK2, GRK3, GRK5, GRWD1, GSK3A, GSK3B, GSN, GSTM1, GSTM3, GSTP1, GTF2I, GTF3C3, GTPBP4, GUCY2F,
GUSB, GYS1, H1-1, H1-10, H1-2, H1-4, H1-5, H2AC19, H2AC4, H2BC13, H2BC21, H2BC9, H3C2, H4C6, HACD3, HADHA, HADHB, HARS1, HAT1, HDAC1, HDAC6, HEATR3, HEBP1, HMGB1, HNF4A,
HNRNPA0, HNRNPA1, HNRNPA2B1, HNRNPA3, HNRNPAB, HNRNPC, HNRNPD, HNRNPDL, HNRNPF, HNRNPH1, HNRNPH2, HNRNPH3, HNRNPK, HNRNPL, HNRNPLL, HNRNPM, HNRNPR, HNRNPU, HNRNPUL1, HNRNPUL2, HRNR, HSD17B10, HSD17B4, HSP90AA1, HSP90AA2P,
HSP90AA4P, HSP90AB1, HSP90AB2P, HSP90AB4P, HSP90B1, HSPA1B, HSPA1L, HSPA4, HSPA4L, HSPA5, HSPA6, HSPA7, HSPA8, HSPA9, HSPB1, HSPD1, HSPE1, HSPH1, HTATSF1, HTRA1, HYOU1, IARS1, IDH1, IDH2, IDS,
IGF2BP1, IGF2BP3, IKBIP, IKBKB, IKBKE, IKBKG, ILF2, ILF3, ILKAP, IMMT, IMPDH2, IPO5, IPO7, IPO8, IPO9, IQCH, IQGAP1, IRGQ, ITGB2, ITGB4, ITPR3, JUP, KARS1, KCTD12, KEAP1,
KHSRP, KIF5A, KIF5B, KIF5C, KLB, KLC1, KPNB1, KRT1, KRT10, KRT13, KRT14, KRT15, KRT16, KRT17, KRT18, KRT19, KRT2, KRT24, KRT3, KRT31, KRT33B, KRT35, KRT4, KRT5, KRT6A,
KRT6B, KRT6C, KRT7, KRT71, KRT73, KRT75, KRT76, KRT77, KRT78, KRT8, KRT80, KRT82, KRT85, KRT9, KTN1, KYAT3, LAMB2, LANCL1, LARP1, LARP4B, LARS1, LCP1, LGALS3BP, LIMA1, LIN28A,
LIN7A, LLGL2, LMAN2, LMNA, LMO7, LPCAT1, LPCAT2, LRPPRC, LRRC15, LRRC8C, LRRFIP2, LUC7L2, LUZP1, LYAR, LYZ, M6PR, MAOA, MAP1B, MAP3K11, MAPK1, MAPK14, MAPK8, MARK1, MARK2, MARK3,
MARK4, MARS1, MATR3, MCCC2, MCM2, MCM4, MCM6, MDH2, MDN1, MELK, MET, MFAP2, MGME1, MIF, MLEC, MOGS, MOV10, MPG, MPO, MPP2, MPRIP, MRE11, MRPL15, MRPL16, MRPL39,
MRPL40, MRPL49, MSH2, MSH3, MSH6, MSI2, MTA2, MTPN, MTREX, MVP, MYBBP1A, MYH10, MYH14, MYH9, MYL12A, MYL6, MYO18A, MYO1A, MYO1B, MYO1C, MYO1E, MYO1F, MYO3B, MYO6, NAP1L1,
NAP1L4, NAT10, NBR1, NCAPG, NCBP1, NCKAP1L, NCSTN, NDRG1, NDUFS1, NEDD4, NEK9, NEXN, NFKB1, NIBAN1, NIP7, NIPSNAP1, NIPSNAP2, NOC3L, NOM1, NOMO1, NONO, NOP2, NPM1, NQO2, NRDC,
NSF, NSUN2, NUAK1, NUCLEOLIN, NUDT1, NUDT21, NUMA1, NUP210, NUP88, OGDH, OGDHL, OLA1, OPLAH, OTULINL, P4HB, PABPC1, PABPC3, PABPC4, PABPN1, PACS1, PAICS, PAIP2, PAK4, PARP1, PAWR,
PCBP1, PCBP2, PCMT1, PDCD6, PDCD6IP, PDHA1, PDHB, PDIA3, PDIA4, PDIA6, PDLIM7, PDPK1, PDXK, PEBP1, PFKL, PFKP, PFN1, PFN2, PHB1, PHB2, PHGDH, PIGK, PIM1, PKM, PKN1,
PKN2, PKP1, PLAA, PLEC, PLIN3, PLOD1, PLOD3, PLRG1, PLS1, PLS3, POLD1, POLR1A, POLR1C, POLR2E, PPA2, PPIA, PPL, PPP1CA, PPP1CB, PPP1CC, PPP1R12A, PPP1R9B, PPP2CB, PPP2R1A, PPP2R2A,
PPP3CA, PPP3CB, PPP6R3, PPT1, PRDX1, PRDX2, PRDX3, PRDX4, PRDX6, PRKAA1, PRKAA2, PRKAB1, PRKAB2, PRKACA, PRKACB, PRKAG1, PRKAG2, PRKCA, PRKCD, PRKCI, PRKCSH, PRKDC, PRMT1, PRMT5, PRPF19,
PRPF38B, PRPF4, PRPF6, PRPF8, PRPH, PRR4, PRTN3, PSMA2, PSMA4, PSMA6, PSMA7, PSMB1, PSMB4, PSMC1, PSMC2, PSMC3, PSMC4, PSMC5, PSMC6, PSMD1, PSMD11, PSMD12, PSMD13, PSMD14, PSMD2,
PSMD3, PSMD4, PSMD6, PSMD7, PSPC1, PTBP1, PTK2B, PTPN11, PUF60, PURA, PWP1, PYGL, QARS, RAB11FIP5, RACGAP1, RACK1, RAD50, RAE1, RAI14, RAN, RANBP2, RANBP6, RANGAP1, RARS1, RBBP4,
RBBP7, RBM14, RBM28, RBM34, RBM39, RBM4, RBM4B, RBMX, RBMXL2, RCBTB1, RCC2, RCN2, RFC1, RFC2, RFC4, RNASEH1, RNH1, RNPEP, RO60, RPA1, RPA2, RPL10, RPL10A, RPL10L, RPL11,
RPL12, RPL13, RPL13A, RPL14, RPL15, RPL17, RPL18, RPL18A, RPL19, RPL21, RPL22, RPL23, RPL23A, RPL24, RPL26, RPL27, RPL27A, RPL28, RPL3, RPL30, RPL31, RPL32, RPL34, RPL35, RPL35A,
RPL36, RPL36A, RPL37A, RPL38, RPL4, RPL5, RPL6, RPL7, RPL7A, RPL8, RPLP0, RPLP1, RPLP2, RPN1, RPN2, RPS10, RPS11, RPS12, RPS13, RPS14, RPS15A, RPS16, RPS17, RPS18, RPS19,
RPS2, RPS20, RPS21, RPS23, RPS24, RPS25, RPS26, RPS27, RPS28, RPS29, RPS3, RPS3A, RPS4X, RPS5, RPS6, RPS6KA1, RPS6KA2, RPS6KA3, RPS6KA4, RPS6KA6, RPS7, RPS8, RPS9, RPSA, RPTN,
RRBP1, RRM1, RRP1, RSL1D1, RTCB, RTRAF, RUSC2, RUVBL1, RUVBL2, S100A6, S100A8, S100A9, SACK1H, SAFB2, SART3, SCAMP3, SCARB2, SCCPDH, SCFD1, SCFD2, SCIN, SCYL1, SDHA, SEC23A, SEC23B,
SEC24C, SEC63, SERBP1, SERPINB12, SERPINB3, SERPINB8, SERPINH1, SF3A1, SF3A2, SF3B1, SF3B2, SF3B3, SF3B4, SFPQ, SFXN3, SGPL1, SH3BP1, SHC1, SHMT2, SIAH2, SIK2, SIK3, SLC1A5, SLC25A12, SLC25A13,
SLC25A24, SLC25A3, SLC25A4, SLC25A5, SLC25A6, SLC3A2, SLC7A5, SMARCA4, SMARCA5, SMARCB1, SMARCC1, SMARCC2, SMC1A, SMC2, SMC4, SMU1, SNRNP200, SNRNP27, SNRNP40, SNRNP70, SNRPA, SNRPA1, SNRPB, SNRPB2, SNRPC,
SNRPD1, SNRPD2, SNRPD3, SNRPE, SNRPF, SNRPG, SOS1, SPECC1, SPECC1L, SPR, SPTAN1, SPTBN1, SQOR, SQSTM1, SRP14, SRP9, SRPK1, SRPRA, SRSF1, SRSF10, SRSF11, SRSF2, SRSF3, SRSF4, SRSF5,
SRSF7, SSB, SSBP1, SSR4, STAT3, STAU1, STBD1, STIP1, STK10, STK3, STK33, STK4, STRAP, STRBP, STS, STXBP2, SUB1, SUN2, SURF4, SVIL, SYK, SYNCRIP, SYNPO, TAF15, TANK,
TAOK2, TARDBP, TARS1, TBC1D2B, TBK1, TBKBP1, TCP1, TECR, TFAM, TFG, TGM1, TGM3, THOC2, THOC6, THRAP3, TIA1, TIAL1, TIMM50, TLN1, TMC1, TMED10, TMED2, TMED9, TMEM160, TMOD3,
TMPO, TNIK, TNK1, TNK2, TNPO1, TNPO2, TNRC6B, TOP1, TP53BP1, TPI1, TPM1, TPM2, TPP1, TPR, TRA2A, TRAP1, TRIM21, TRIM28, TRIM45, TRIP13, TSLIG3A, TSR2, TTBK2, TTN, TUBA1B,
TUBA1C, TUBA4A, TUBAL3, TUBB, TUBB1, TUBB2A, TUBB3, TUBB4A, TUBB4B, TUBB8, TUFM, TUT4, TXN, U2AF1, U2AF2, UACA, UBA1, UBA5, UBA52, UBA7, UBB, UBC, UBD, UBE3C, UGDH,
UIMC1, ULK3, UMPS, UNC80, UPF1, UQCRC2, USP13, USP15, UTRN, VARS1, VAV2, VAV3, VCP, VDAC1, VDAC2, VIM, VPS35, VSIG8, WASHC5, WBP2, WDR1, WDR5, WDR62, WDR77, XPO1,
XPO4, XPO7, XPOT, XRCC4, XRCC5, XRCC6, XRN2, YAE1, YBEY, YBX1, YBX3, YWHAE, YWHAG, YWHAQ, YWHAZ, ZBTB16, ZHX1, ZMPSTE24, ZNF326, ZNF346, ZNF638, ZWILCH
